B cell adhesion (GO:0097323)
Mus musculus, miEAA, GO Annotations indirect mature

microRNAs (1):
mmu-miR-155-5p
